# patterned

Organism: Homo sapiens
Source: Harmonizome dataset GeneRIF Biological Term Annotations
Set type: biological term
Association: gene-biological term associations from literature-supported statements describing functions of genes
Measurement: association by literature curation

Genes (8):
- CBX1 (chromobox 1)
- CSPG4 (chondroitin sulfate proteoglycan 4)
- F2 (coagulation factor II, thrombin)
- LGALS3 (galectin 3)
- MFN1 (mitofusin 1)
- MUC1 (mucin 1, cell surface associated)
- NFIA (nuclear factor I A)
- VEGFA (vascular endothelial growth factor A)
